cone-rod dystrophy 22
Mus musculus, Alliance of Genome Resources disease annotations

A cone-rod dystrophy that is characterized by loss of central vision due to cone photoreceptor degeneration, with onset of symptoms ranging from the first to fifth decades of life and that has material basis in homozygous mutation in the TLCD3B gene on chromosome 16p11.

Identifier: DOID:0081448
Synonyms: CORD22
Parent terms: is a cone-rod dystrophy; is a autosomal recessive disease
Evidence codes: IEA electronic annotation; TAS traceable author statement

Associated genes (1):
- Tlcd3b (TLC domain containing 3B): implicated, TAS (Tlcd3b<em1(IMPC)Bay>) PMID:33077892 | implicated via orthology, IEA based on TLCD3B (Hsa)
